Prokineticin receptor-1 (PROKR1)
Therapeutic Target Database, patented-recorded target

Gene: PROKR1
Synonyms: Prokineticin receptor 1; PROKR1; Gprotein coupled receptor ZAQ; Gprotein coupled receptor 73; GPR73a
Class: GPCR rhodopsin
Function: Receptor for prokineticin 1. Exclusively coupled to the G(q) subclass of heteromeric G proteins. Activation leads to mobilization of calcium, stimulation of phosphoinositide turnover and activation of p44/p42 mitogen-activated protein kinase. May play a role during early pregnancy.

Drugs by highest clinical status
Patented: US9475795, 80 (inhibitor); ZINC19658740 (inhibitor); US9475795, 89 (inhibitor); US9475795, 19 (inhibitor)
Investigative: IS1 (agonist); IS20 (agonist); triazine compound PC10 (antagonist)
